Dibenziodolium
Homo sapiens, DSigDB

Evidence: ChEMBL activity

Targets (8):
- ATAD5 (ATPase family AAA domain containing 5): Potency 10318.3 nM
- CYP1A2 (cytochrome P450 family 1 subfamily A member 2): AC50 125.89 nM; AC50 19.95 nM
- CYP2C19 (cytochrome P450 family 2 subfamily C member 19): AC50 501.19 nM; AC50 63.1 nM; Potency 501.2 nM; Potency 63.1 nM
- CYP2C9 (cytochrome P450 family 2 subfamily C member 9): AC50 100.0 nM; AC50 1000.0 nM; Potency 1000.0 nM; Potency 100.0 nM
- CYP2D6 (cytochrome P450 family 2 subfamily D member 6 (gene/pseudogene)): AC50 794.33 nM; AC50 3981.07 nM; Potency 794.3 nM; Potency 3981.1 nM
- CYP3A4 (cytochrome P450 family 3 subfamily A member 4): AC50 3162.28 nM; Potency 3162.3 nM
- MTOR (mechanistic target of rapamycin kinase): Potency 3288.5 nM; Potency 58.5 nM
- THPO (thrombopoietin): Potency 39.8 nM
